Organism: Homo sapiens
Source: miEAA, miRPathDB GO Biological process mature

microRNAs (1):
- hsa-miR-30a-5p

microRNA set: regulation of phosphatidylcholine biosynthetic process
